Cell type: Amplifying cells, Incisor
Species: Mus musculus
Database: singleCellBase
Subtypes: Transit-amplifying cells
Papers: Runx2+ Niche Cells Maintain Incisor Mesenchymal Tissue Homeostasis through IGF Signaling
Tissue: Incisor

Markers, PMID 32783935 (1):
- Mki67 (antigen identified by monoclonal antibody Ki 67)
